snRNA transcription by RNA polymerase II
Sus scrofa, Gene Ontology annotations

The synthesis of small nuclear RNA (snRNA) from a DNA template by RNA Polymerase II (Pol II), originating at a Pol II promoter.

Identifier: GO:0042795
Synonyms: snRNA transcription from Pol II promoter; snRNA transcription from RNA polymerase II promoter
Parent terms: is a transcription by RNA polymerase II; is a snRNA transcription
Aspect: biological process
Evidence codes: IBA biological aspect of ancestor; IEA electronic annotation

Genes annotated directly (5):
- SNAPC1 (small nuclear RNA activating complex polypeptide 1): involved in, IBA
- SNAPC3 (small nuclear RNA activating complex polypeptide 3): involved in, IBA
- A0A5G2QB68: involved in, IBA
- ZC3H8 (zinc finger CCCH-type containing 8): involved in, IEA
- SNAPC5 (small nuclear RNA activating complex polypeptide 5): involved in, IEA

Genes annotated directly: involved in, IBA; IEA (6):
- SNAPC4 (small nuclear RNA activating complex polypeptide 4)
- ELL3 (elongation factor for RNA polymerase II 3)
- ELL (elongation factor for RNA polymerase II)
- ELL2 (elongation factor for RNA polymerase II 2)
- ICE1 (interactor of little elongation complex ELL subunit 1)
- ICE2 (interactor of little elongation complex ELL subunit 2)
